# interleukin-23 receptor activity

Organism: Mus musculus
Source: Gene Ontology annotations
Aspect: molecular function
Evidence codes: IDA direct assay; IEA electronic annotation; ISO sequence orthology

Combining with interleukin-23 and transmitting the signal from one side of the membrane to the other to initiate a change in cell activity.

Genes annotated directly (2):
- Il12rb1 (interleukin 12 receptor, beta 1): contributes to, ISO
- Il23r (interleukin 23 receptor): contributes to, IEA; ISO | enables, ISO PMID:12023369

Complexes and other annotated entities (1):
- Interleukin-23-receptor complex: enables, IDA PMID:12023369

Identifier: GO:0042020
Synonyms: IL-23 receptor activity; IL-23R
Parent terms: is a cytokine receptor activity
